Gene list: PMC6991993-pone.0228565.s001.xlsx-Sheet1-ERG ERG
Species: Homo sapiens
Database: Enrichr library Rummagene transcription factors
Study: PMC6991993
Set type: gene sets mined from supplementary tables of open-access papers
Resource: https://rummagene.com/

Genes (50):
- AMER1 (APC membrane recruitment protein 1)
- ESR1 (estrogen receptor 1)
- ETS1 (ETS proto-oncogene 1, transcription factor)
- ETV1 (ETS variant transcription factor 1)
- ETV4 (ETS variant transcription factor 4)
- EXT1 (exostosin glycosyltransferase 1)
- EXT2 (exostosin glycosyltransferase 2)
- EZH2 (enhancer of zeste 2 polycomb repressive complex 2 subunit)
- FANCA (FA complementation group A)
- FANCC (FA complementation group C)
- FANCD2 (FA complementation group D2)
- FANCF (FA complementation group F)
- FANCG (FA complementation group G)
- FAS (Fas cell surface death receptor)
- FBXW7 (F-box and WD repeat domain containing 7)
- FGFR1 (fibroblast growth factor receptor 1)
- FGFR2 (fibroblast growth factor receptor 2)
- FGFR3 (fibroblast growth factor receptor 3)
- FGFR4 (fibroblast growth factor receptor 4)
- FH (fumarate hydratase)
- FLCN (folliculin)
- FLI1 (Fli-1 proto-oncogene, ETS transcription factor)
- RNASEL (ribonuclease L)
- RNF2 (ring finger protein 2)
- RNF213 (ring finger protein 213)
- ROS1 (ROS proto-oncogene 1, receptor tyrosine kinase)
- RPS6KA2 (ribosomal protein S6 kinase A2)
- RRM1 (ribonucleotide reductase catalytic subunit M1)
- RUNX1 (RUNX family transcription factor 1)
- RUNX1T1 (RUNX1 partner transcriptional co-repressor 1)
- SBDS (SBDS ribosome maturation factor)
- SDHA (succinate dehydrogenase complex flavoprotein subunit A)
- SDHB (succinate dehydrogenase complex iron sulfur subunit B)
- SDHC (succinate dehydrogenase complex subunit C)
- SDHD (succinate dehydrogenase complex subunit D)
- SEPTIN9 (septin 9)
- SETD2 (SET domain containing 2, histone lysine methyltransferase)
- SF3B1 (splicing factor 3b subunit 1)
- SGK1 (serum/glucocorticoid regulated kinase 1)
- SH2D1A (SH2 domain containing 1A)
- SMAD2 (SMAD family member 2)
- SMAD4 (SMAD family member 4)
- SMARCA4 (SWI/SNF related BAF chromatin remodeling complex subunit ATPase 4)
- SMARCB1 (SWI/SNF related BAF chromatin remodeling complex subunit B1)
- SMO (smoothened, frizzled class receptor)
- SMUG1 (single-strand-selective monofunctional uracil-DNA glycosylase 1)
- SOCS1 (suppressor of cytokine signaling 1)
- SOX11 (SRY-box transcription factor 11)
- SOX2 (SRY-box transcription factor 2)
- SRC (SRC proto-oncogene, non-receptor tyrosine kinase)
